Organism: Rattus norvegicus
Source: Rat Genome Database, Mammalian Phenotype annotations

Genes whose perturbation gives this phenotype (1):
- Oprl1 (opioid related nociceptin receptor 1): PMID:21184763

Phenotype: decreased chemical nociceptive threshold
a lower than average concentration at which chemically induced pain sensation is first detectable
Identifier: MP:0008532
Synonyms: reduced chemical nociceptive threshold
Parent terms: is a abnormal chemical nociception; is a hyperalgesia
